Organism: Bos taurus
Source: Gene Ontology annotations
Aspect: molecular function
Evidence codes: IBA biological aspect of ancestor; IEA electronic annotation; ISS sequence or structural similarity

Genes annotated directly (4):
- OAS1X: enables, IEA; IBA
- OAS1Y: enables, IEA; IBA
- OAS1Z: enables, IEA
- OAS2: enables, IEA; ISS; IBA

GO term: 2'-5'-oligoadenylate synthetase activity
Catalysis of the reaction: ATP = pppA(2'p5'A)n oligomers. This reaction requires the binding of double-stranded RNA.
Identifier: GO:0001730
Synonyms: (2-5')oligo(A) synthetase activity; 2'-5' oligoadenylate synthetase activity; 2-5A synthetase activity; oligo-2',5'-adenylate synthetase activity
Parent terms: is a adenylyltransferase activity
